Organism: Homo sapiens
Source: Probes & Drugs

Targets (10):
- HSP90AA1 (heat shock protein 90 alpha family class A member 1): biochemical pActivity 5.37
- HTT (huntingtin): biochemical pActivity 6.25
- KMT2A (lysine methyltransferase 2A): biochemical pActivity 5.0
- LMNA (lamin A/C): biochemical pActivity 4.8
- MAPT (microtubule associated protein tau): biochemical pActivity 4.88
- MEN1 (menin 1): biochemical pActivity 5.0
- NPSR1 (neuropeptide S receptor 1): biochemical pActivity 5.0
- PF3D7_1443900: biochemical pActivity 5.37
- RORC (RAR related orphan receptor C): biochemical pActivity 4.45
- SKA: biochemical pActivity 5.57

Compound: PD233963
